Organism: Arabidopsis thaliana
Source: Gene Ontology annotations
Aspect: biological process
Evidence codes: IDA direct assay; IMP mutant phenotype

Genes annotated directly (2):
- AT1G47370 (Toll-Interleukin-Resistance (TIR) domain family protein): involved in, IDA PMID:35597242
- AT3G09980 (ankyrin repeat 30A-like protein (DUF662)): acts upstream of or within, IMP PMID:24586161

Further genes annotated to more specific terms (83):
- BOP1 (Ankyrin repeat family protein / BTB/POZ domain-containing protein)
- ARSK1 (root-specific kinase 1)
- AT2G07180 (Protein kinase superfamily protein)
- JAR1 (Auxin-responsive GH3 family protein)
- AT5G11410 (Protein kinase superfamily protein)
- ATERDJ3B (DNAJ heat shock family protein)
- RLP23 (receptor like protein 23)
- CERK1 (chitin elicitor receptor kinase 1)
- AOC4 (allene oxide cyclase 4)
- SDF2 (stromal cell-derived factor 2-like protein precursor)
- PRXCA (peroxidase CA)
- AT4G19530 (disease resistance protein (TIR-NBS-LRR class) family)
- AT5G35580 (Protein kinase superfamily protein)
- BIK1 (botrytis-induced kinase1)
- ERF8 (ethylene response factor 8)
- NAK (Protein kinase superfamily protein)
- AT2G45180 (Bifunctional inhibitor/lipid-transfer protein/seed storage 2S albumin superfamily protein)
- GLR3.6 (glutamate receptor 3.6)
- AT1G06135 (uncharacterized protein)
- PRXCB (peroxidase CB)
- WRKY70 (WRKY DNA-binding protein 70)
- RPS5 (Disease resistance protein (CC-NBS-LRR class) family)
- MAPKKK5 (mitogen-activated protein kinase kinase kinase 5)
- MKS1 (MAP kinase substrate 1)
- BOP2 (Ankyrin repeat family protein / BTB/POZ domain-containing protein)
- RPS4 (Disease resistance protein (TIR-NBS-LRR class) family)
- AT3G51570 (Disease resistance protein (TIR-NBS-LRR class) family)
- AT5G01020 (Protein kinase superfamily protein)
- GLR3.3 (glutamate receptor 3.3)
- AT2G31345 (uncharacterized protein)
- LYK3 (protein kinase family protein / peptidoglycan-binding LysM domain-containing protein)
- RPS2
- RLP42 (receptor like protein 42)
- AOC3 (allene oxide cyclase 3)
- AT5G65600 (Concanavalin A-like lectin protein kinase family protein)
- SIZ1 (DNA-binding protein with MIZ/SP-RING zinc finger, PHD-finger and SAP domain-containing protein)
- PBS1 (Protein kinase superfamily protein)
- GSL05 (glucan synthase-like 5)
- MKK3 (mitogen-activated protein kinase kinase 3)
- PBL1 (PBS1-like 1)
- AT5G11400 (Protein kinase superfamily protein)
- AOC2 (allene oxide cyclase 2)
- ERF-1 (ethylene responsive element binding factor 1)
- AT1G61590 (Protein kinase superfamily protein)
- RPP1 (Disease resistance protein (TIR-NBS-LRR class) family)
- AOC1 (allene oxide cyclase 1)
- RIPK (Protein kinase superfamily protein)
- TTR1 (Disease resistance protein (TIR-NBS-LRR class))
- APK1A (Protein kinase superfamily protein)
- ERF4 (ethylene responsive element binding factor 4)
- FLS2
- IDD4 (indeterminate(ID)-domain 4)
- ERF2 (ethylene responsive element binding factor 2)
- SD1-29 (S-domain-1 29)
- AT3G45430 (Concanavalin A-like lectin protein kinase family protein)
- LECRKA4.1 (lectin receptor kinase a4.1)
- GLIP1 (GDSL lipase 1)
- AT1G72540 (Protein kinase superfamily protein)
- MPK6 (MAP kinase 6)
- ADF4 (actin depolymerizing factor 4)
- EFR (EF-TU receptor)
- PEN3
- AT1G11960 (ERD (early-responsive to dehydration stress) family protein)
- AT5G15080 (Protein kinase superfamily protein)
- BGLU42 (beta glucosidase 42)
- MAP3KA (mitogen-activated protein kinase kinase kinase 3)
- MYB72 (myb domain protein 72)
- MOS2 (D111/G-patch domain-containing protein)
- AT3G09830 (Protein kinase superfamily protein)
- AT3G22600 (Bifunctional inhibitor/lipid-transfer protein/seed storage 2S albumin superfamily protein)
- AT5G03320 (Protein kinase superfamily protein)
- AT5G45060 (Disease resistance protein (TIR-NBS-LRR class) family)
- RLP18 (miscRNA)
- NUDT7 (MutT/nudix family protein)
- CST (Protein kinase superfamily protein)
- AT5G56460 (Protein kinase superfamily protein)
- Kin3 (Protein kinase superfamily protein)
- SAR3 (SUPPRESSOR OF AUXIN RESISTANCE 3)
- AT3G28690 (Protein kinase superfamily protein)
- PK1B (protein kinase 1B)
- AT5G25440 (Protein kinase superfamily protein)
- CHIA (chitinase A)
- AT3G01300 (Protein kinase superfamily protein)

GO term: activation of innate immune response
Any process that initiates an innate immune response. Innate immune responses are defense responses mediated by germline encoded components that directly recognize components of potential pathogens. Examples of this process include activation of the hypersensitive response of Arabidopsis thaliana and activation of any NOD or TLR signaling pathway in vertebrate species.
Identifier: GO:0002218
Parent terms: is a activation of immune response; is a positive regulation of innate immune response
Child terms with annotated genes: innate immune response-activating signaling pathway (64); induced systemic resistance, jasmonic acid mediated signaling pathway (16); induced systemic resistance, ethylene mediated signaling pathway (4)
